Organism: Mus musculus
Source: Alliance of Genome Resources disease annotations
Evidence codes: IEA electronic annotation

Associated genes (1):
- Kdm5c (lysine demethylase 5C): implicated via orthology, IEA based on KDM5C (Hsa)

Disease: descending colon cancer
Identifier: DOID:12190
Synonyms: Ca descending colon; malignant neoplasm of left colon; malignant tumor of descending colon
Parent terms: is a colon cancer
